# spermatogonial cell division

Organism: Homo sapiens
Source: miEAA, miRPathDB GO Biological process mature

microRNAs (2):
hsa-miR-215-5p, hsa-miR-619-3p
